iModulon: uncharacterized-5 iModulon
Species: Bacillus subtilis 168
Database: iModulonDB, dataset modulome
Category: Uncharacterized
Method: independent component analysis of an RNA expression compendium
Expression variance explained: 0.95%

Member genes:
- veg (BSU_00440): negative effector of [[protein|5A6FBAE6553343092862CB79E150F934978C32A9]] activity [Function unknown]
- sspF (BSU_00450): small acid-soluble spore protein (minor) [Function unknown]
- ybzH (BSU_01889): putative transcriptional regulator ([SW|ArsR family]) [Transcription]
- BSU_02785: hypothetical protein
- phrC (BSU_03780): phosphatase (RapC) regulator / competence and sporulation stimulating factor (CSF)
- cspC (BSU_05120): cold shock protein [Transcription]
- ydzJ (BSU_06269): unknown
- yhdX (BSU_09630): unknown
- bmrB (BSU_09700): leader peptide
- yhfH (BSU_10230): unknown [Function unknown]
- yjzD (BSU_11270): unknown
- yjfB (BSU_12120): unknown [Function unknown]
- yjpA (BSU_12450): unknown
- ykzT (BSU_14009): unknown
- sr1 (BSU_14629): small regulatory RNA, regulatory peptide
- ylaF (BSU_14760): unknown
- ymzE/2 (BSU_17267): unknown
- cotC (BSU_17700): spore coat protein (outer)
- ynzB (BSU_17740): potential D protein for the [[protein|AE28299B0F274B189DD90554A5A4F7B9A9479B60]]-[[protein|B14179D0EF5D3493E5CDB8E15378A5088B4FFD10]]-[[protein|YndF ]]germinant receptor
- ynfCc (BSU_18109): conserved hypothetical protein (C-terminus)
- ynfC (BSU_18110): unknown [Function unknown]
- bsrE (BSU_18978): type I toxin (BsrE/AsrE)
- yozE (BSU_19680): unknown [Function unknown]
- yosA (BSU_20190): unknown
- yopS (BSU_20780): unknown
- yoyH (BSU_20928): unknown
- yonT (BSU_21000): toxin
- bsrG (BSU_21546): phage toxin; type I toxin-antitoxin system
- degR (BSU_21940): positive effector of [[protein|D343D2096664A972026D911E7A17A35C7B1CD1C9]]-phosphate stability
- fbpC (BSU_22036): regulator of iron homeostasis
- yppF (BSU_22260): unknown
- yqgW (BSU_24800): unknown [Function unknown]
- rpmGA (BSU_24900): ribosomal protein L33a [Translation, ribosomal structure and biogenesis]
- yqzM (BSU_25569): unknown [Function unknown]
- phrE (BSU_25840): phosphatase (RapE) regulator
- txpA (BSU_26050): toxic peptide
- bsrH (BSU_26055): skin region; type I toxin
- yrpDX (BSU_26826): expressed polypeptide of unknown function
- yrzA (BSU_27290): unknown [Function unknown]
- BSU_27786: hypothetical protein
- BSU_30466: conserved protein of unknown function
- ytzC (BSU_30470): unknown [Function unknown]
- ytzI (BSU_30659): unknown
- yuzB (BSU_32190): unknown [Function unknown]
- yuzK (BSU_32719): unknown
- secG (BSU_33630): preprotein translocase subunit [Intracellular trafficking and secretion]
- yvzJ (BSU_34729): unknown [Function unknown]
- ywzD (BSU_36269): unknown [Function unknown]
- phrF (BSU_37470): phosphatase (RapF) regulator
- ywhB (BSU_37540): unknown [Carbohydrate transport and metabolism]
- BSU_37569: hypothetical protein
- yxzE (BSU_38790): unknown
- yydF (BSU_40180): secreted peptide
- rpmH (BSU_41060): ribosomal protein L34 [Translation, ribosomal structure and biogenesis]
